microtubule plus-end directed mitotic chromosome migration
Homo sapiens, Gene Ontology annotations

The cell cycle process in which chromosomes that are laterally attached to one or more mitotic spindle microtubules migrate towards the spindle equator via plus-end-directed movement along the microtubules. This process is part of mitotic metaphase plate congression.

Identifier: GO:0099606
Synonyms: plus-end directed chromosome gliding
Parent terms: is a microtubule-based movement; is a chromosome localization; is a establishment of localization in cell; is a establishment of organelle localization; is a mitotic cell cycle process; part of mitotic metaphase chromosome alignment
Aspect: biological process
Evidence codes: IDA direct assay

Genes annotated directly (1):
- CENPE (centromere protein E): involved in, IDA PMID:25908662
